Disease: Lyme disease
Species: Mus musculus
Database: Rat Genome Database disease ontology annotations
Description: A primary bacterial infectious disease that results in infection, has material basis in Borrelia burgdorferi, which is transmitted by blacklegged tick (Ixodes scapularis) or transmitted by western blacklegged tick (Ixodes pacificus). The infection has symptom fever, has symptom headache, has symptom fatigue, and has symptom skin rash called erythema migrans. If left untreated, infection can spread to joints, the heart, and the nervous system.
Identifier: DOID:11729
Synonyms: Bannwarth syndrome; Bannworth's syndrome; Lyme arthritis; Lyme borreliosis; neuroborreliosis; neurological Lyme disease
Parent terms: is a primary bacterial infectious disease; is a Tick-Borne Diseases; is a Borrelia Infections
Child terms with annotated genes: Lyme Neuroborreliosis (5)
Evidence codes: IMP mutant phenotype; ISO sequence orthology

Genes annotated directly (5):
- Ccl20 (C-C motif chemokine ligand 20): ISO PMID:23371320
- Cxcr2 (C-X-C motif chemokine receptor 2): severity, IMP PMID:12847259
- Mir146 (microRNA 146): exacerbates, IMP PMID:24967703
- Nod2 (nucleotide-binding oligomerization domain containing 2): IMP PMID:21387014
- Plaur (plasminogen activator, urokinase receptor): IMP PMID:19461880; ISO PMID:19461880

Further genes annotated to more specific terms (5):
Cd40lg, Il1b, Ccl2, Cd40, Cxcl15
